Organism: Mus musculus
Source: Alliance of Genome Resources curated wild-type expression
Aspect: anatomical structure

Genes expressed here (21):
- Rtn4 (reticulon 4): (TS28, immunohistochemistry) PMID:22860215
- Rtn4rl1 (reticulon 4 receptor-like 1): (TS28, RNA in situ) PMID:14664809
- Clu (clusterin): (TS28, RNA in situ) PMID:18620027
- Abca2 (ATP-binding cassette, sub-family A member 2): (TS28, immunohistochemistry) PMID:22860215
- Hip1r (huntingtin interacting protein 1 related): (TS28, RNA in situ) PMID:24712472
- Lingo1 (leucine rich repeat and Ig domain containing 1): (TS28, immunohistochemistry) PMID:18186492; (TS27, immunohistochemistry) PMID:18186492
- Gpr50 (G-protein-coupled receptor 50): (TS28, immunohistochemistry) PMID:22860215
- Cdh8 (cadherin 8): (TS28, immunohistochemistry) PMID:22860215
- Avil (advillin): (TS27, RNA in situ) PMID:18160648
- Prmt8 (protein arginine N-methyltransferase 8): (TS28, RNA in situ) PMID:17512914; (TS28, immunohistochemistry) PMID:19576965
- Lrrk2 (leucine-rich repeat kinase 2): (TS28, RNA in situ) PMID:20403420
- Rtn4rl2 (reticulon 4 receptor-like 2): (TS28, RNA in situ) PMID:14664809
- Prss12 (serine protease 12 neurotrypsin (motopsin)): (TS28, RNA in situ) PMID:10095086
- Rtn4r (reticulon 4 receptor): (TS28, RNA in situ) PMID:14664809
- Pvalb (parvalbumin): (TS27, immunohistochemistry) PMID:16040009
- Nek7 (NIMA (never in mitosis gene a)-related expressed kinase 7): (TS28, RNA in situ) PMID:11744387
- Cntn6 (contactin 6): (TS28, RNA in situ) PMID:10717476; (TS27, RNA in situ) PMID:10717476
- Pou4f1 (POU domain, class 4, transcription factor 1): (TS27, immunohistochemistry) PMID:8645597; (TS27, immunohistochemistry) PMID:11160433
- Fstl1 (follistatin-like 1): (TS28, RNA in situ) PMID:19595790
- Hspb8 (heat shock protein family B (small) member 8): (TS28, RNA in situ) PMID:22213583
- Med1 (mediator complex subunit 1): (TS28, RNA in situ) PMID:12270043

Structure: trigeminal V mesencephalic nucleus
Identifier: EMAPA:35881
Parent terms: is a trigeminal V sensory nucleus
